PD179785
Homo sapiens, Probes & Drugs

Targets (4):
- ADORA1 (adenosine A1 receptor): cellular pActivity 6.51
- ADORA2A (adenosine A2a receptor): cellular pActivity 6.35
- ADORA2B (adenosine A2b receptor): cellular pActivity 6.05
- ADORA3 (adenosine A3 receptor): cellular pActivity 6.92
